# familial medullary thyroid carcinoma

Organism: Xenopus laevis
Source: Alliance of Genome Resources disease annotations
Evidence codes: IEA electronic annotation

A thyroid gland medullary carcinoma that has material basis in a mutation in the RET gene on chromosome 10. Familial MTC can also be caused by mutations in the NTRK1 gene located on 1q21-q22.

Associated genes (2):
- ret.L (ret proto-oncogene L homeolog): implicated via orthology, IEA based on RET (Hsa)
- ret.S (ret proto-oncogene S homeolog): implicated via orthology, IEA based on RET (Hsa)

Identifier: DOID:0050547
Synonyms: familial medullary thyroid cancer; FMTC; MEN2A and FMTC; MTC; MTC1
Parent terms: is a multiple endocrine neoplasia type 2A; is a autosomal dominant disease; is a medullary thyroid carcinoma
